Organism: Homo sapiens
Source: Harmonizome dataset GO Biological Process Annotations 2015
Set type: biological process

Genes (185):
BLOC1S4, KIF1B, AP3S2, DNAH11, WDR35, KIF3B, RSPH9, KIF26B, CNTNAP1, BBS12, DNAH10, UBB, DYNC1LI1, CELSR2, UGT8, DNAH5, WDR19, CLN3, KIF17, AP3B1, HIF1A, RAB6A, DYNC1I1, KIF23, MAP1B,
STARD9, NEFL, DYNC1LI2, UCHL1, PRKCZ, IFT57, SSX2IP, KLC1, TTC21B, IFT70B, RSPH4A, COPG1, APBA1, FMN2, NPHP3, KIFC3, AP3B2, MAP4, DNAH3, RAB1A, DNAAF4, IFT46, IFT20, FYCO1, KIF6,
KIF21A, KTN1, ACTR2, KIFC2, IFT54, DPCD, IFT70A, KIF7, IFT56, KIF26A, BLOC1S2, KIF9, CILK1, STK36, KLC2, DYNC2H1, DCTN1, IFT52, DLGAP5, DYNLRB2, PCM1, DNAH14, KIF20A, DYNC1I2, DNAH12,
SOD1, IFT27, KIF3A, SPG7, DYNC1H1, DNAH7, ULK4, DNAH8, KIF5C, KIF18A, DNAAF19, KIF5A, KIF27, PEX14, AP3M1, LRPPRC, RFX3, DNAAF1, CENPE, MAP1S, CEP131, ARL3, SSNA1, DNAH1, KIF1A,
LCA5, RACGAP1, IFT122, IFT140, BLOC1S6, KIF3C, NME5, AP3D1, PAFAH1B1, IFT43, DYNLRB1, DNAAF11, AP3S1, DNAH2, KIFC1, KIF2A, MGARP, KIF21B, KIFAP3, KIF22, IFT74, DNHD1, KIF15, KIF2B, DNAH9,
AP3M2, DNAH6, OPA1, KIF14, BLOC1S3, CABYR, CCDC39, ODAD3, KIF4B, NDEL1, AK7, NDE1, KIF12, RHOT2, CFAP221, MAPT, KIF5B, ARHGAP21, KIF19, TTLL1, RASGRP1, KIF25, RPGR, DTNBP1, KIF16B,
ROPN1L, BLOC1S1, CCDC40, HYDIN, NEFM, SNAPIN, NME7, KIF18B, ODAD2, ACTR10, DNAAF5, RHOT1, MAP2K1, KIF11, KIF20B, KLC3, APP, HTT, KIF4A, HAP1, IFT81, UXT, BLOC1S5, OFD1, SPA17,
BICD1, CDC42, BICD2, KATNB1, KIF1C, KIF24, KIF13A, KIF2C, KIF13B, ACTR3

Set: microtubule-based movement
A microtubule-based process that is mediated by motor proteins and results in the movement of organelles, other microtubules, or other particles along microtubules. (Gene Ontology, GO_0007018)
Link: http://amigo.geneontology.org/amigo/term/GO:0007018
